G protein-coupled purinergic nucleotide receptor signaling pathway
Bos taurus, Gene Ontology annotations

A G protein-coupled receptor signaling pathway initiated by an extracellular purine nucleotide binding to its receptor, and ending with the regulation of a downstream cellular process.

Identifier: GO:0035589
Synonyms: G-protein coupled purinergic nucleotide receptor signaling pathway; G-protein coupled purinergic nucleotide receptor signalling pathway; P2Y receptor signaling pathway
Parent terms: is a purinergic nucleotide receptor signaling pathway
Aspect: biological process
Evidence codes: IEA electronic annotation

Genes annotated directly: involved in, IEA (13):
P2RY2, GPR34, P2RY14, P2RY11, GPR87, PTAFR, P2RY1, P2RY4, LOC101908107, GPR171, P2RY6, P2RY12, P2RY13
